PMC7997806-41397 2020 194 MOESM2 ESM.xlsx-MAGMA GENE DBP EA-GENE DBP
Homo sapiens, Enrichr library Rummagene transcription factors

Study: PMC7997806
Set type: gene sets mined from supplementary tables of open-access papers
Resource: https://rummagene.com/

Genes (608):
GPR158, CERS6, MAL2, AKR1E2, KCNQ5, PRKCA, LRRFIP1, NEDD9, DAB2, CUBN, VTI1A, TPK1, KLHL29, SUMF1, NELL1, FRMD4B, PROM1, LDLRAD4, RNF157, CACNB2, TENM4, WDR59, ZNF536, SBDS, ACER2,
KIR2DP1, TANGO6, GRAMD1B, ABR, PRUNE2, SLC22A23, CRACD, FRMD4A, MATN2, SVOPL, CDH11, STON1-GTF2A1L, FLI1, EMP2, PDE9A, CDH12, LMOD3, NKAIN2, MCC, TYW1B, DNAH11, RASGRP3, CCSER2, RGS6, LTBP1,
GRID1, CHRNA9, CPVL, CAMKMT, SLIT3, PSD3, MCF2L, PLB1, CATSPERB, RPH3A, TAFA1, CAB39L, GNA14, RPS6KA2, PTPN14, DRAM1, FARP2, CACNA1C, MSR1, ABCC4, WWOX, CRADD, SLC19A1, MEGF11, GRIA1,
CTNNA3, PHF21A, CAMTA1, TIAM1, TBC1D31, SSMEM1, RIGI, SEMA5A, TENM3, DGKI, ULK4, MACROD2, XYLT1, RUNX1, ITPR1, SH3GL3, MTSS1, UST, DISP3, NALF1, KIRREL3, FHIT, CDH1, ERICH6B, PDHX,
COL5A1, SLC17A9, TBC1D14, NPRL3, BNC2, DLGAP2, ATF7IP2, KIAA1671, SPSB4, ANKRD44, CNGB1, PAPPA, NACC2, TTC8, HHAT, RAPGEF4, GALNT9, CD36, ZFYVE26, MTAP, SYNE1, GREM2, SCG5, NCKAP5, UBE3A,
KCNH7, PIK3C2G, KIAA0825, TTBK1, RXRA, DYSF, BMP6, CPNE4, DSCAM, NINJ2, PCDH15, ATXN7L1, LOXHD1, TMEM156, EXOC4, PRDM16, MED23, SLC43A2, CDKAL1, INPP5D, CCDC73, RBFOX3, ERC2, ABCC6, BLTP3A,
KIF26B, HHLA1, SVEP1, FOXP2, RARS2, PPP2R2C, PLXNC1, GRHL2, KANK1, KHDRBS3, CNTN5, KIR3DL3, NXN, SPOCK3, LSAMP, TMC5, PTPRD, KIR2DS4, XKR4, GIPC2, TBC1D30, RYR3, COX19, EBF2, ADAM19,
CA10, TRPM3, RCN1, SYNE3, DNM2, JPH3, NFATC2, SMARCA2, FGF12, CELF2, KIR2DS3, SLC13A5, TIAM2, CMIP, PDE11A, SHANK2, USH2A, STAC, KIR2DL3, PRKAR1B, TMEM135, ALDH1A2, PALM2AKAP2, ST6GALNAC3, INSR,
SLC35F3, EFNA5, EIF2B5, GSG1L, KIRREL1, STK10, HSD17B12, DCHS2, SLC30A8, ARHGEF3, SFMBT2, TBC1D1, PALLD, TLE2, GTPBP4, KCNMA1, PCDH9, RIPOR3, MROH7, SLC9A9, EYA2, KIR3DS1, PPM1L, PPFIBP2, KIR2DL1,
MYO3B, PCCA, TMCC3, MRPS22, LRRTM4, WDR37, FAM171A1, DNAJC6, TACC2, TMEM254, NBEA, CSMD1, MYO3A, GRIN2B, SHISA6, CAV3, PLA2G4A, COL18A1, SLIT1, DRC8, CHODL, GRM7, SPAG16, SAMD12, CDH4,
CHRM3, BICD1, PTPRM, TFDP2, RPH3AL, KCNIP4, NAV2, SPHKAP, CTBP2, PHACTR1, CAPN13, MGLL, ZNF385B, MTUS2, NCEH1, ADARB2, FNDC3B, CNTN4, SLC14A2, ARHGAP24, CMYA5, FIG4, MLLT3, KLF12, UMODL1,
DLG2, DMRT1, PTPRG, RAD51B, EPHA6, CAAP1, DAB1, SH3TC1, RBM47, NIN, TUBA1C, PTPRT, APBB2, SMYD3, SCAPER, ITGB8, VEPH1, ACTN2, OPCML, WSCD1, PDE4D, CNKSR3, RAP1GAP2, VAT1L, TNC,
CTNNA2, NRG1, BTBD9, RARB, KIR3DP1, THSD7A, ARID1B, OSBP2, EML6, SSUH2, PDZD2, SCUBE1, WWTR1, SGCZ, ANTXR2, GAS7, BCL11B, HECW1, CARMIL1, ITSN2, DPP6, GABRG3, CUL7, FAM110B, AHNAK2,
PTPRN2, GALNT14, BMPR1B, NAALADL2, TLE1, PRKN, IQSEC3, SLC22A10, TBCA, ANKS1A, ATP8A2, COL23A1, PLEKHA7, NLRP7, PLEKHA6, ABLIM2, PBX1, FNBP1, SV2C, MYO5B, EVA1A, KCNQ3, DCLK1, TMPRSS15, ARHGAP15,
PARD3B, SLC24A2, CTCF, BANK1, RAD18, LPIN1, RORA, LDLRAD3, KIF6, KIR2DS2, SNX25, PTPN9, TMTC2, SHISAL1, FOXN3, CREB5, PDE10A, SEMA3A, PTPRR, EXOC2, ADAP1, CACNA1A, TRAPPC9, NFIA, LRMDA,
SEMA6D, NXPH1, XKR6, TSPAN9, NFIB, SOX6, SLC15A1, LZTFL1, KIR3DL1, LHFPL6, RASGRF1, AKAP6, BARX2, KIR2DS5, NLGN1, ELMO1, CDYL2, COG3, AEBP2, SEPTIN9, TOGARAM2, PRKG1, NLRC5, FHOD3, CACNA2D3,
ATP8B4, NTM, RNF150, YIPF7, KCTD5, IQGAP2, MYH9, RBFOX1, FLNB, ASIC2, OSBPL3, ANK2, AUTS2, HSD17B4, CCDC170, PPM1H, EPHB1, PPARGC1A, SCFD2, GRM4, LUC7L, TMEM132D, NRG3, METTL24, PLXNA2,
ATXN1, MSI2, KIR2DL2, LRP1B, OSBPL2, RIN3, TMEM132C, PIK3CD, FER, ANO4, TENM2, ZFHX3, GZMM, PLCXD2, B4GALNT3, BASP1, TCERG1L, PRDM15, RGS7, JAZF1, CACNA1D, SORCS2, KIR2DL4, MYT1L, SGCD,
OLFM3, DISC1, KSR2, KIR3DL2, KIR2DS1, SDK1, IL2RB, DPYD, TMEM108, ADAMTS16, PCSK6, KCNAB1, GARNL3, BCAS3, SV2B, NPAS3, NCAM2, DGKB, PLCB1, NRXN1, APBB1IP, LNP1, NFATC3, RRAGC, MAGI2,
SLC22A9, TRDN, GLIS3, PAK5, LRRK2, NEBL, ANKS1B, TNS3, KIR2DL5B, PTH2R, PADI4, DPF3, EIPR1, TYW1, DGLUCY, FAM234A, COBL, NRXN3, SLC22A25, CSGALNACT1, LAMA2, PAPPA2, PHLDB2, ENPP2, PPP1R1C,
PID1, VPS8, KCNH1, CSMD3, IQSEC1, CUX2, NECTIN3, R3HDM2, DOK6, DLGAP1, SLC10A6, ALK, SCN10A, PITPNC1, CCDC30, PLXNA4, TNR, ROBO2, PLCL1, TBC1D5, CNTNAP5, PRKD1, PCSK5, NLRP2, CHST11,
MAGI1, ZBBX, CDH13, EMILIN2, ITGB6, SDK2, EHF, UNC5C, SOX13, EGFR, F13A1, DYNC2H1, RNF185, STX8, TTC21B, ARHGEF10, RCSD1, SORCS1, HS3ST4, CDH20, RYR2, SEC14L5, CNTNAP2, ADGB, SAMD4A,
FPR1, PTPRS, THSD4, NHSL1, VIPR2, MOB3B, SCN5A, NCOR2, FBXL17, FARS2, DOCK10, HBE1, FMN2, PLCG2, HDAC9, PATJ, MSRA, GABBR2, KCNS3, WWP2, GPC5, FAM149A, ROR2, MYO5C, ANK3,
LINGO2, HECW2, LGR5, DOCK2, CTNND2, MGAT5, STON1, COBLL1, EGR2, CAP2, CFAP58, DPY19L4, INSYN2B, RIMBP2, GPC6, ITGA1, WDR49, RASGRF2, ASTN2, MYO10, VAV2, TAFA5, DAPK1, KCNIP1, CAMK1D,
HOMER1, KIR2DL5A, COL28A1, CSMD2, OSBPL10, EGLN3, CELF4, ZBTB20
